Organism: Saccharomyces cerevisiae
Source: YeastEnrichr library GO Biological Process 2018
Set type: genes annotated to a Gene Ontology biological process

Genes (23):
BNA4, CDC19, EMI2, ENO1, ENO2, FBA1, GLK1, GPM1, HXK1, HXK2, NGK1, NNR1, NNR2, PFK1, PFK2, PGI1, PGK1, PHO8, PYK2, TDH1, TDH2, TDH3, TPI1

Set: nicotinamide nucleotide metabolic process (GO:0046496)
